Pathway: Nucleosome assembly
Species: Rattus norvegicus
Database: Reactome, Enrichment Map gene sets
Identifier: R-RNO-774815.1
Note: members projected from human orthologs

Genes (41):
Cenpa, Cenpc, Cenph, Cenpi, Cenpk, Cenpl, Cenpm, Cenpn, Cenpo, Cenpp, Cenpq, Cenpt, Cenpu, Cenpw, ENSRNOG00000062927, ENSRNOG00000066901, H2ab2, H2ac10, H2ac18, H2ac4, H2aj, H2ax, H2az2, H2bc1, H2bc12,
H2bc27, H4c1, Hist1h2bc, Hist1h2bo, Hist1h2bq, Hjurp, Itgb3bp, Knl1, Mis18a, Mis18bp1, Npm1, Oip5, Rbbp7, Rsf1, Ruvbl1, Smarca5
